Organism: Macaca mulatta
Source: Gene Ontology annotations
Aspect: biological process
Evidence codes: IEA electronic annotation

Genes annotated directly (1):
- GNAI1 (G protein subunit alpha i1): involved in, IEA

Further genes annotated to more specific terms (2):
OPN3, NPY2R

GO term: regulation of eating behavior
Any process that modulates the frequency, rate or extent of eating behavior.
Identifier: GO:1903998
Synonyms: regulation of eating behaviour
Parent terms: is a regulation of feeding behavior
Regulates: regulates eating behavior
Child terms with annotated genes: negative regulation of eating behavior (1); positive regulation of eating behavior (1)
